# capillary leak syndrome

Organism: Rattus norvegicus
Source: Alliance of Genome Resources disease annotations
Evidence codes: IEA electronic annotation

A capillary disease characterized by hypotension, hypoalbuminemia, and hemoconcentration resulting from fluid and protein leakage out of capillaries into surrounding tissues.

Associated genes (1):
- Pon1 (paraoxonase 1): implicated via orthology, IEA based on PON1 (Hsa)

Identifier: DOID:14400
Synonyms: capillary leak syndromes; Clarkson disease; clinical capillary leak syndrome; systemic capillary leak syndrome
Parent terms: is a capillary disease; is a syndrome
